Organism: Homo sapiens
Source: miEAA, miRTarBase mature

microRNAs (6):
hsa-miR-1193, hsa-miR-197-3p, hsa-miR-432-3p, hsa-miR-4436b-5p, hsa-miR-5587-5p, hsa-miR-6500-3p

microRNA set: COL22A1
